Organism: Homo sapiens
Source: MSigDB C2, Enrichment Map gene sets

Genes (11):
ACTA1, ACTN1, ACTN2, CAPNS2, EZR, ITGB1, ITGB3, RAC1, RHOA, SPTAN1, TLN1

Pathway: BIOCARTA_UCALPAIN_PATHWAY
